Organism: Danio rerio
Source: Alliance of Genome Resources disease annotations
Evidence codes: IEA electronic annotation

Associated genes (4):
- agtr1a (angiotensin II receptor, type 1a): implicated via orthology, IEA based on AGTR1 (Hsa)
- agtr1b (angiotensin II receptor, type 1b): implicated via orthology, IEA based on AGTR1 (Hsa)
- fxn (frataxin): implicated via orthology, IEA based on FXN (Hsa); IEA based on FXN (Hsa), Fxn (Mmu), YFH1 (Sce), fh (Dme), frh-1 (Cel)
- mt-nd1 (NADH dehydrogenase 1, mitochondrial): implicated via orthology, IEA based on MT-ND1 (Hsa)

Disease: Friedreich ataxia
An autosomal recessive disease, usually of childhood onset, characterized pathologically by degeneration of the spinocerebellar tracts, posterior columns, and to a lesser extent the corticospinal tracts. Clinical manifestations include GAIT ATAXIA, pes cavus, speech impairment, lateral curvature of spine, rhythmic head tremor, kyphoscoliosis, congestive heart failure (secondary to a cardiomyopathy), and lower extremity weakness. Most forms of this condition are associated with a mutation in a gene on chromosome 9, at band q13, which codes for the mitochondrial protein frataxin. (From Adams et al., Principles of Neurology, 6th ed, p1081; N Engl J Med 1996 Oct 17;335(16):1169-75) The severity of Friedreich ataxia associated with expansion of GAA repeats in the first intron of the frataxin gene correlates with the number of trinucleotide repeats. (From Durr et al, N Engl J Med 1996 Oct 17;335(16):1169-75)
Identifier: DOID:12705
Synonyms: Friedreich's Ataxia; Friedreich's Disease; Friedreich's Familial Ataxia; Friedreich's Hereditary Ataxia; Friedreich's hereditary ataxias; Friedreich's hereditary spinal ataxia
Parent terms: is a autosomal recessive cerebellar ataxia; is a mitochondrial metabolism disease; is a primary cerebellar degeneration
Child terms with annotated genes: Friedreich ataxia 1 (1)
